IGF1R (insulin like growth factor 1 receptor)
Homo sapiens, KEA3, PIPs library

Content: binding partners predicted by PIPs

Interacting proteins (42):
- FGR (FGR proto-oncogene, Src family tyrosine kinase)
- TEC (tec protein tyrosine kinase)
- RET (ret proto-oncogene)
- STAT1 (signal transducer and activator of transcription 1)
- GHR (growth hormone receptor)
- WAS (WASP actin nucleation promoting factor)
- INSL3 (insulin like 3)
- FPR1 (formyl peptide receptor 1)
- FYN (FYN proto-oncogene, Src family tyrosine kinase)
- EGFR (epidermal growth factor receptor)
- GRB10 (growth factor receptor bound protein 10)
- SYK (spleen associated tyrosine kinase)
- PDGFRB (platelet derived growth factor receptor beta)
- PTPN2 (protein tyrosine phosphatase non-receptor type 2)
- STAM2 (signal transducing adaptor molecule 2)
- YWHAB (tyrosine 3-monooxygenase/tryptophan 5-monooxygenase activation protein beta)
- PRKCG (protein kinase C gamma)
- BCAR1 (BCAR1 scaffold protein, Cas family member)
- WIPF1 (WAS/WASL interacting protein family member 1)
- STAT6 (signal transducer and activator of transcription 6)
- C5AR1 (complement C5a receptor 1)
- RAF1 (Raf-1 proto-oncogene, serine/threonine kinase)
- TYK2 (tyrosine kinase 2)
- JAK2 (Janus kinase 2)
- CBL (Cbl proto-oncogene)
- SOCS3 (suppressor of cytokine signaling 3)
- CRKL (CRK like proto-oncogene, adaptor protein)
- LYN (LYN proto-oncogene, Src family tyrosine kinase)
- CSK (C-terminal Src kinase)
- PTK2B (protein tyrosine kinase 2 beta)
- GRB2 (growth factor receptor bound protein 2)
- STAT5B (signal transducer and activator of transcription 5B)
- INSR (insulin receptor)
- STAT5A (signal transducer and activator of transcription 5A)
- ABL1 (ABL proto-oncogene 1, non-receptor tyrosine kinase)
- CCR5 (C-C motif chemokine receptor 5)
- PDGFRA (platelet derived growth factor receptor alpha)
- HCK (HCK proto-oncogene, Src family tyrosine kinase)
- SRC (SRC proto-oncogene, non-receptor tyrosine kinase)
- KIT (KIT proto-oncogene, receptor tyrosine kinase)
- CDC25A (cell division cycle 25A)
- CSF1R (colony stimulating factor 1 receptor)
